Gene set: Meprobamate
Species: Homo sapiens
Database: Harmonizome dataset HMDB Metabolites of Enzymes
Link: http://www.hmdb.ca/metabolites/HMDB14515
Set type: metabolite
Association: protein-metabolite associations by manual literature curation
Measurement: association by literature curation

Genes (9):
- ABCB1 (ATP binding cassette subfamily B member 1)
- CYP2C19 (cytochrome P450 family 2 subfamily C member 19)
- CYP2E1 (cytochrome P450 family 2 subfamily E member 1)
- GABRA1 (gamma-aminobutyric acid type A receptor subunit alpha1)
- GABRA2 (gamma-aminobutyric acid type A receptor subunit alpha2)
- GABRA3 (gamma-aminobutyric acid type A receptor subunit alpha3)
- GABRA4 (gamma-aminobutyric acid type A receptor subunit alpha4)
- GABRA5 (gamma-aminobutyric acid type A receptor subunit alpha5)
- GABRA6 (gamma-aminobutyric acid type A receptor subunit alpha6)
